Organism: Homo sapiens
Source: Enrichr library Rummagene kinases
Set type: gene sets mined from supplementary tables of open-access papers
Resource: https://rummagene.com/

Genes (38):
- HOXD11 (homeobox D11)
- ITGB3 (integrin subunit beta 3)
- GLIPR1 (GLI pathogenesis related 1)
- NPTX2 (neuronal pentraxin 2)
- PRKCG (protein kinase C gamma)
- CDC27 (cell division cycle 27)
- SH2D1A (SH2 domain containing 1A)
- FDX1 (ferredoxin 1)
- PSMB10 (proteasome 20S subunit beta 10)
- DOCK1 (dedicator of cytokinesis 1)
- KCNC3 (potassium voltage-gated channel subfamily C member 3)
- PIAS2 (protein inhibitor of activated STAT 2)
- HAGH (hydroxyacylglutathione hydrolase)
- MMP7 (matrix metallopeptidase 7)
- UFM1 (ubiquitin fold modifier 1)
- SRC (SRC proto-oncogene, non-receptor tyrosine kinase)
- G6PC1 (glucose-6-phosphatase catalytic subunit 1)
- CIDEA (cell death inducing DFFA like effector a)
- FGF22 (fibroblast growth factor 22)
- TMEM45A (transmembrane protein 45A)
- HPN (hepsin)
- SEMA5B (semaphorin 5B)
- BAIAP2 (BAR/IMD domain containing adaptor protein 2)
- TFDP2 (transcription factor Dp-2)
- IL1R1 (interleukin 1 receptor type 1)
- CDC42BPA (CDC42 binding protein kinase alpha)
- CBX5 (chromobox 5)
- CTPS1 (CTP synthase 1)
- P2RX6 (purinergic receptor P2X 6)
- POLL (DNA polymerase lambda)
- CDKN1A (cyclin dependent kinase inhibitor 1A)
- KLRD1 (killer cell lectin like receptor D1)
- INHBB (inhibin subunit beta B)
- PDGFRB (platelet derived growth factor receptor beta)
- PDCD1LG2 (programmed cell death 1 ligand 2)
- GPR83 (G protein-coupled receptor 83)
- DENND2B (DENN domain containing 2B)
- PLPPR4 (phospholipid phosphatase related 4)

Gene list: PMC6021240-oncotarget-09-27605-s009.xlsx-Sheet1-ARAF ARAF
Study: PMC6021240
